# Pre-haematopoietic stem cell, Embryo

Organism: Mus musculus
Source: CellMarker 2.0
Tissue: Embryo
Condition: normal

Marker genes (98):
- 9030619P08Rik (RIKEN cDNA 9030619P08 gene): single-cell sequencing (PMID 27225119)
- Ablim1 (actin-binding LIM protein 1): single-cell sequencing (PMID 27225119)
- Acot11 (acyl-CoA thioesterase 11): single-cell sequencing (PMID 27225119)
- Adgrg1 (adhesion G protein-coupled receptor G1): reported as Gpr56; single-cell sequencing (PMID 27225119)
- Akr1c14 (aldo-keto reductase family 1, member C14): single-cell sequencing (PMID 27225119)
- Angpt1 (angiopoietin 1): single-cell sequencing (PMID 27225119)
- Ank (progressive ankylosis): single-cell sequencing (PMID 27225119)
- Anpep (alanyl aminopeptidase, membrane): single-cell sequencing (PMID 27225119)
- Art4 (ADP-ribosyltransferase 4): single-cell sequencing (PMID 27225119)
- Bcl11a (BCL11 transcription factor A): single-cell sequencing (PMID 27225119)
- Bmx (BMX non-receptor tyrosine kinase): single-cell sequencing (PMID 27225119)
- Ca2 (carbonic anhydrase 2): single-cell sequencing (PMID 27225119)
- Calcrl (calcitonin receptor-like): single-cell sequencing (PMID 27225119)
- Camsap3 (calmodulin regulated spectrin-associated protein family, member 3): single-cell sequencing (PMID 27225119)
- Cd27 (CD27 antigen): single-cell sequencing (PMID 27225119)
- Chad (chondroadherin): single-cell sequencing (PMID 27225119)
- Clu (clusterin): single-cell sequencing (PMID 27225119)
- Crebrf (CREB3 regulatory factor): single-cell sequencing (PMID 27225119)
- Ctnnal1 (catenin alpha like 1): single-cell sequencing (PMID 27225119)
- Cyp26b1 (cytochrome P450, family 26, subfamily b, polypeptide 1): single-cell sequencing (PMID 27225119)
- Dglucy (D-glutamate cyclase): reported as 9030617O03Rik; single-cell sequencing (PMID 27225119)
- Dnah11 (dynein, axonemal, heavy chain 11): single-cell sequencing (PMID 27225119)
- Dnmt3b (DNA methyltransferase 3B): single-cell sequencing (PMID 27225119)
- Efcc1 (EF hand and coiled-coil domain containing 1): single-cell sequencing (PMID 27225119)
- Epb41l4aos (erythrocyte membrane protein band 4.1 like 4a, opposite strand): reported as 2410004N09Rik; single-cell sequencing (PMID 27225119)
- Eya2 (EYA transcriptional coactivator and phosphatase 2): single-cell sequencing (PMID 27225119)
- Fam120c (family with sequence similarity 120, member C): single-cell sequencing (PMID 27225119)
- Fam181b (family with sequence similarity 181, member B): single-cell sequencing (PMID 27225119)
- Fgfr3 (fibroblast growth factor receptor 3): single-cell sequencing (PMID 27225119)
- Gabarapl1 (GABA type A receptor associated protein like 1): single-cell sequencing (PMID 27225119)
- Gck (glucokinase): single-cell sequencing (PMID 27225119)
- Gcnt2 (glucosaminyl (N-acetyl) transferase 2): single-cell sequencing (PMID 27225119)
- Gfi1 (growth factor independent 1 transcription repressor): single-cell sequencing (PMID 27225119)
- Gm16548 (predicted gene 16548): single-cell sequencing (PMID 27225119)
- Hif3a (hypoxia inducible factor 3, alpha subunit): single-cell sequencing (PMID 27225119)
- Hlf (HLF transcription factor, PAR bZIP family): single-cell sequencing (PMID 27225119)
- Ikzf2 (IKAROS family zinc finger 2): single-cell sequencing (PMID 27225119)
- Irf2 (interferon regulatory factor 2): single-cell sequencing (PMID 27225119)
- Itgb3 (integrin beta 3): single-cell sequencing (PMID 27225119)
- Kcnn4 (potassium intermediate/small conductance calcium-activated channel, subfamily N, member 4): single-cell sequencing (PMID 27225119)
- Lama5 (laminin, alpha 5): single-cell sequencing (PMID 27225119)
- Lgals3bp (lectin, galactoside-binding, soluble, 3 binding protein): single-cell sequencing (PMID 27225119)
- Lratd2 (LRAT domain containing 2): reported as Fam84b; single-cell sequencing (PMID 27225119)
- Mamdc2 (MAM domain containing 2): single-cell sequencing (PMID 27225119)
- Marveld1 (MARVEL (membrane-associating) domain containing 1): single-cell sequencing (PMID 27225119)
- Mctp1 (multiple C2 domains, transmembrane 1): single-cell sequencing (PMID 27225119)
- Meis1 (Meis homeobox 1): single-cell sequencing (PMID 27225119)
- Mfsd6 (major facilitator superfamily domain containing 6): single-cell sequencing (PMID 27225119)
- Mllt3 (myeloid/lymphoid or mixed-lineage leukemia; translocated to, 3): single-cell sequencing (PMID 27225119)
- Mpl (Mpl proto-oncogene, thrombopoietin receptor): single-cell sequencing (PMID 27225119)
- Msi2 (musashi RNA-binding protein 2): single-cell sequencing (PMID 27225119)
- Mycn (Mycn proto-oncogene, bHLH transcription factor): single-cell sequencing (PMID 27225119)
- Neurl3 (neuralized E3 ubiquitin protein ligase 3): single-cell sequencing (PMID 27225119)
- Nfix (nuclear factor I/X): single-cell sequencing (PMID 27225119)
- Nkx2-3 (NK2 homeobox 3): single-cell sequencing (PMID 27225119)
- Nrgn (neurogranin): single-cell sequencing (PMID 27225119)
- Ocln (occludin): single-cell sequencing (PMID 27225119)
- Or51ai2 (olfactory receptor family 51 subfamily AI member 2): single-cell sequencing (PMID 27225119)
- Pdcd4 (programmed cell death 4): single-cell sequencing (PMID 27225119)
- Pde9a (phosphodiesterase 9A): single-cell sequencing (PMID 27225119)
- Pdlim1 (PDZ and LIM domain 1 (elfin)): single-cell sequencing (PMID 27225119)
- Pdzk1ip1 (PDZK1 interacting protein 1): single-cell sequencing (PMID 27225119)
- Pgap4 (post-GPI attachment to proteins GalNAc transferase 4): reported as Tmem246; single-cell sequencing (PMID 27225119)
- Pglyrp2 (peptidoglycan recognition protein 2): single-cell sequencing (PMID 27225119)
- Pik3c2b (phosphatidylinositol-4-phosphate 3-kinase catalytic subunit type 2 beta): single-cell sequencing (PMID 27225119)
- Procr (protein C receptor, endothelial): single-cell sequencing (PMID 27225119)
- Ptgis (prostaglandin I2 (prostacyclin) synthase): single-cell sequencing (PMID 27225119)
- Rab38 (RAB38, member RAS oncogene family): single-cell sequencing (PMID 27225119)
- Rps6ka5 (ribosomal protein S6 kinase A5): single-cell sequencing (PMID 27225119)
- Selp (selectin, platelet): single-cell sequencing (PMID 27225119)
- Serpina3g (serine (or cysteine) peptidase inhibitor, clade A, member 3G): single-cell sequencing (PMID 27225119)
- Serpinb6b (serine (or cysteine) peptidase inhibitor, clade B, member 6b): single-cell sequencing (PMID 27225119)
- Serpinf1 (serine (or cysteine) peptidase inhibitor, clade F, member 1): single-cell sequencing (PMID 27225119)
- Setbp1 (SET binding protein 1): single-cell sequencing (PMID 27225119)
- Slc18a2 (solute carrier family 18 (vesicular monoamine), member 2): single-cell sequencing (PMID 27225119)
- Slc22a4 (solute carrier family 22 (organic cation transporter), member 4): single-cell sequencing (PMID 27225119)
- Slc25a23 (solute carrier family 25 (mitochondrial carrier; phosphate carrier), member 23): single-cell sequencing (PMID 27225119)
- Slc26a11 (solute carrier family 26, member 11): single-cell sequencing (PMID 27225119)
- Slco3a1 (solute carrier organic anion transporter family, member 3a1): single-cell sequencing (PMID 27225119)
- Snhg7 (small nucleolar RNA host gene 7): single-cell sequencing (PMID 27225119)
- Spns2 (SPNS lysolipid transporter 2, sphingosine-1-phosphate): single-cell sequencing (PMID 27225119)
- St3gal1 (ST3 beta-galactoside alpha-2,3-sialyltransferase 1): single-cell sequencing (PMID 27225119)
- Stat4 (signal transducer and activator of transcription 4): single-cell sequencing (PMID 27225119)
- Tal1 (T cell acute lymphocytic leukemia 1): single-cell sequencing (PMID 27225119)
- Tamalin (trafficking regulator and scaffold protein tamalin): reported as Grasp; single-cell sequencing (PMID 27225119)
- Tbkbp1 (TBK1 binding protein 1): single-cell sequencing (PMID 27225119)
- Timp2 (tissue inhibitor of metalloproteinase 2): single-cell sequencing (PMID 27225119)
- Tmem176b (transmembrane protein 176B): single-cell sequencing (PMID 27225119)
- Tmem26 (transmembrane protein 26): single-cell sequencing (PMID 27225119)
- Trim47 (tripartite motif-containing 47): single-cell sequencing (PMID 27225119)
- Trim6 (tripartite motif-containing 6): single-cell sequencing (PMID 27225119)
- Vdr (vitamin D (1,25-dihydroxyvitamin D3) receptor): single-cell sequencing (PMID 27225119)
- Vipr1 (vasoactive intestinal peptide receptor 1): single-cell sequencing (PMID 27225119)
- Vipr2 (vasoactive intestinal peptide receptor 2): single-cell sequencing (PMID 27225119)
- Vwf (Von Willebrand factor): single-cell sequencing (PMID 27225119)
- Wdfy1 (WD repeat and FYVE domain containing 1): single-cell sequencing (PMID 27225119)
- Xk (X-linked Kx blood group antigen, Kell and VPS13A binding protein): single-cell sequencing (PMID 27225119)
- Zfp512b (zinc finger protein 512B): reported as Znf512b; single-cell sequencing (PMID 27225119)

Papers: Tracing haematopoietic stem cell formation at single-cell resolution. Nature 2016 (PMID 27225119)
